MTF2 (metal response element binding transcription factor 2)
Homo sapiens, ChEA3 tissue library, adipose

Content: genes co-expressed with the factor in samples of this tissue

Co-expressed genes (300):
CCNT2, THOC1, PTBP2, ANAPC4, RBM26, LUC7L2, SRSF11, SF3B1, CPSF6, ZMYND11, GPBP1, HNRNPH1, TENT2, RBM39, PRP4K, TIA1, PAXBP1, PAFAH1B1, ZNF326, ABI1, HMGB1, FBXO3, MBTD1, SRSF10, FAR1,
ZDHHC17, OSBPL9, PPM1A, CREBZF, RAB14, AFTPH, ZRANB2, RSBN1, TM9SF3, NAA16, SRSF5, ZNF182, FBXO11, TTC19, PLEKHF2, PUM2, PPWD1, PAPOLA, MFSD8, CEP57, MSANTD2, ARGLU1, ZNF700, LUC7L3, HNRNPDL,
NR2C1, RSRC2, MBNL1, RNF146, ZNF224, USP12, C6orf62, DACH1, U2SURP, CRBN, VAMP4, FCHO2, RELCH, MEF2A, SEPSECS, N4BP2L1, KLHDC1, ING3, RASA2, PICALM, CASD1, CCDC191, GGNBP2, YTHDC1, GABPA,
TRA2A, ZMAT1, ANGEL2, ZMYM6, TTC14, ATF2, CCDC82, METTL14, ZBTB14, TMEM168, USPL1, CSDE1, KMT5B, TSPAN12, MBNL2, FBXL3, ZNF10, CCDC39, PCMTD2, ARL15, RAP1B, TBC1D15, PCMTD1, SKAP2, KBTBD2,
CEP120, TRMT13, HNRNPA2B1, MAP4K3, PNISR, MBIP, IKZF5, PRPF39, WWP1, ZDHHC21, PABIR2, FUBP1, ZBTB18, TAPT1, PPP1CB, FRA10AC1, PHF10, RNF138, WSB1, YTHDC2, ZNF25, BNIP2, TCERG1, MIER1, MAPK8,
FYRD1, SENP6, NR1D2, UBE2B, POLI, PCNP, RNF38, CNOT6L, CEP44, FSD1L, CD46, ZNF24, SENP7, QKI, SLC25A36, DDX5, IGIP, RIOK3, PRPF38B, CNBP, SEPTIN7, SACM1L, REV1, MSL3, DPP8,
SEC62, ABCA5, SFPQ, PPP3R1, PPP4R1L, MYSM1, RIMKLB, AP1S2, AGTPBP1, FANCL, ENPP4, DSC2, TMSB4X, AC069282.6, HBP1, PPP4R3A, CLK1, ATP8A1, MTM1, ZNF449, RCOR3, CD2AP, PPP3CB, CNOT6, AGO4,
TOP2B, MATR3, DMTF1, IQCB1, MORF4L1, SNRNP48, CEPT1, FBXO38, SMARCE1, CCDC14, BTAF1, ZNF84, RFX3, ETNK1, SMAD4, UBL3, KAT2B, USP4, TM6SF1, CAB39, UCHL5, OGT, KLHL23, SPTLC2, CPNE8,
LRRCC1, INTS6L, DCUN1D4, LBR, PPP4R3B, KHDC4, TAF9B, H3-3A, EWSR1, PRKAA1, DAZAP2, TUBE1, NEK3, PRKAR1A, TTC32, ATG14, ADGRL4, YWHAZ, MARCHF7, KRIT1, IVNS1ABP, ABCA11P, SP3, MFSD6, KDM7A,
RWDD3, SELENOP, CTDSPL2, LDB2, HNRNPA3, DDX17, KATNBL1, WAC, UPF3B, SREK1, GPR160, UFL1, RPS6KA3, ZC3H7A, ZBTB26, UACA, CGGBP1, RP11-488L18.4, PTPN12, TARBP1, RP11-490K7.4, GPCPD1, ANKRD29, FHIP2A, BCLAF1,
TRAPPC6B, ANKRD10, SERINC1, FAM107B, ZDHHC6, VPS54, C11orf58, WBP4, METTL4, UBXN4, ZNF33A, CCDC186, RBBP6, DPY19L2, WDR26, SH3BGRL2, CALM2, RNPC3, DENND6A, NAB1, SNX4, DYRK1A, CARD8, ZNF441, LRCH1,
LSM14A, EIF5, SPAG9, ZC3H11A, EOGT, CAPZA2, CTPS2, OGA, RNF19A, TSPAN2, MSL2, LRRC39, FNBP4, RBM17, IMPG1, RNFT1, BECN1, HECA, CDV3, UBE2K, ERCC5, OXR1, STX7, GIMAP2, RANP4
